GO term: adenosylhomocysteinase activity
Species: Macaca mulatta
Database: Gene Ontology annotations
Description: Catalysis of the reaction: S-adenosyl-L-homocysteine + H2O = adenosine + L-homocysteine.
Identifier: GO:0004013
Parent terms: is a hydrolase activity, acting on carbon-sulfur bonds
Aspect: molecular function
Evidence codes: IBA biological aspect of ancestor; IEA electronic annotation

Genes annotated directly (3):
- AHCY (adenosylhomocysteinase): enables, IEA; IBA
- AHCYL1 (adenosylhomocysteinase like 1): enables, IEA
- AHCYL2 (adenosylhomocysteinase like 2): enables, IEA

Shown not to apply (2):
- AHCYL1 : enables, IBA
- AHCYL2 : enables, IBA
